Disease: hypervalinemia and hyperleucine-isoleucinemia
Species: Homo sapiens
Database: Alliance of Genome Resources disease annotations
Description: An amino acid metabolic characterized by highly elevated plasma valine and leucine concentrations that has material basis in compound heterozygous mutation in the BCAT2 gene on chromosome 19q13.
Identifier: DOID:0060950
Synonyms: BCAT2-RELATED CONDITION; branched-chain aminotransferase 2 deficiency; BRANCHED-CHAIN AMINOTRANSFERASE DEFICIENCY; HVLI
Parent terms: is a autosomal recessive disease; is a Valinemia
Evidence codes: IAGP association of genotype and phenotype

Associated genes (1):
- BCAT2 (branched chain amino acid transaminase 2): implicated, IAGP
